Organism: Homo sapiens
Source: Enrichr library CORUM
Set type: subunits of a protein complex or assembly
Resource: http://mips.helmholtz-muenchen.de/genre/proj/corum/

Genes (13):
TAF5 TAF6 TAF11 TAF12 TAF9B TAF10 TAF2 TBP TAF7 TAF9 TAF4 TAF1 TAF13

Set: TFIID-beta complex (human)
